elongator holoenzyme complex
Aspergillus nidulans FGSC A4, Gene Ontology annotations

A heterohexameric protein complex composed two discrete heterotrimeric subcomplexes that is involved in modification of wobble nucleosides in tRNA.

Identifier: GO:0033588
Parent terms: is a intracellular protein-containing complex; is a catalytic complex
Aspect: cellular component
Evidence codes: IBA biological aspect of ancestor; IEA electronic annotation

Genes annotated directly: part of, IBA; IEA (6):
- ANIA_00191 (Elongator subunit ELP4)
- ANIA_02294 (Elongator subunit ELP3)
- ANIA_04786 (uncharacterized protein)
- ANIA_06604 (Elongator subunit IKI1)
- ANIA_10551 (Elongator subunit IKI3)
- ANIA_10832 (Elongator subunit ELP2)
